Organism: Homo sapiens
Source: Enrichr library ARCHS4 Cell-lines
Set type: genes most highly and specifically expressed in a cell line or tissue across uniformly processed public RNA-seq samples
Resource: http://amp.pharm.mssm.edu/archs4

Genes (2395):
GYG1P3, RASSF4, NF1P8, ENTPD8, RTL5, TPTE2P4, GAPDHP58, LTBP4, TLX2, MYBL1, STEAP1B, PRR13, SERPINA2, MAGEA1, NMBR, CARD18, EHBP1L1, RPL29P2, CAP2, EEF1A1P26, RPS2P48, GABARAPL2, SBK3, CBR3, ZNHIT1,
RPS26, BEND4, SLX9P1, ZNF385D, LAMC3, CHEK2P2, SALL3, SDCBPP2, LIAS, SNRPGP2, GAPDHP41, TPM2, OR2W3, GYG1, GAPDHP37, MMP24OS, PTPRZ1, HOXD3, GAPDHP71, NRN1, STARD6, MED29, CCM2, NUDT2, TWF1P1,
TTC9B, CHAC1, HMG20B, COMP, EEF1A1P34, LDHD, YWHAZP6, STMN3, GAK, ANKRD33B, PRR11, RPL18AP8, NKAIN3, EPHX4, MYG1, EEF1A1P33, ARMCX1, HFE, MAP2K2, CIMAP1D, HOXC5, ANGPTL6, MDH1B, EVX2, MAGEA4,
PDLIM7, CASTOR3P, RPS14, LPAR3, NDUFB1, C1QTNF4, CCN1, MEIOC, TPST1, SLC4A8, ZNF566, SUN1, KANK3, DUSP5P1, CDK5R2, COX6A2, RPL5P18, GABRB3, ZIC1, ZNF771, CD163L1, MUC15, GALNT14, OCA2, TTC39DP,
RAB11B, PLAC8, DMPK, MAP2K5, VAT1L, RGS20, PRDM13, DYNLRB1, OLIG2, EPOR, RBM42, LAG3, CARD17P, PPP1R14BP3, CBX7, MAEA, CCDC107, SOX5P1, DACT1, RPL35, CA7, RPL5P12, H1-10, SYCE1L, TMEM200B,
EIF4BP7, SLC25A24P2, ZNF727, COPS9, CPNE2, RASGEF1A, CT45A1, TP53INP2, XRCC3, MMP9, CCNO, PHLDA1, CCNK, GAPDHP65, CGB8, DMRTA1, FAM24B, EFR3B, PI16, UBE2W, ITM2C, RPL5P24, LRRC24, COX5B, NAT16,
CERS5, CIB1, QPCTL, RELB, GAPDHP1, ATOX1, GAL3ST3, NMD3P1, SERTAD3, TMEFF1, HAND2, PSMC1P12, C7orf57, GAPDHP31, BMAL2, ELMOD1, LGALS1, BTNL2, ANK2, GGTA1P, GAGE2E, SGCE, GAS2L1, ULK4P3, ZNF80,
XKR7, TRHDE, NPAS1, NIPSNAP3B, KASH5, RAX, DPP7, MRPS12, NXF2B, AMDHD1, HCG4P8, SAMD4B, MEF2D, ABHD17AP5, M1AP, RAB4B-EGLN2, EEF1GP1, ZC2HC1A, CNN2P4, NCBP2AS2, HMGN1P35, EIF4EBP3, SPEF1, LIN7A, PALM3,
ROBO3, CHRNB1, YBEY, ADAMTS3, GALNS, IL7, LRRC73, RPL30P15, EIF3G, STYXL1, ST8SIA5, TTPA, PRAF2, MGMT, TCF24, XAGE1A, GNB2, ZNF849P, CCDC102A, C3P1, FAM120B, NELFA, SREBF1, HOXD8, NANOS3,
ATP5PDP2, MAP7D2, CCDC24, ZNF404, ESPNL, NUDC, ZNF222, PLEKHG7, AXL, SDCBP, PLPPR3, IFI27L1, EPG5, MCUB, RFLNA, ZNF585B, GABRA1, ZNF235, NPR2, MAPK10, TM4SF18, FAM3C, TOR4A, PLEK2, KCND1,
SCAMP4, TPTE, ATP5MC2, IQUB, RGS9BP, IRAK2, ETS1, HIPK4, SPATC1L, PLEKHG5, FAM81A, NATD1, CLVS2, MAPK8IP2, CYP4F35P, HCG4P3, KLRF1, RPL29, RPL12P2, DBI, GAPDHP68, NME8, EEF1A1P1, IFI27L2, GPIHBP1,
PPIAP3, RPL7P15, LSM7, TUBB4A, FZD2, PRR36, MCRIP1, GCSHP2, ANTXR2, TMCC3, DPY19L2P1, SHC1, FGFR1, MAGEA12, RIMS2, SSNA1, POU4F1, PNRC1, GLI4, ADGRE5, KXD1, ABCB1, TMPRSS15, CYP2T1P, ANKRD34A,
SPANXN5, GTSF1, MYO18B, NTNG2, NDUFA11, CHCHD10, RBPMS2, CDK15, SMAGP, PEPD, CMTM8, SOHLH2, KLF7P1, DKK3, HOXC10, SYDE1, PCDHB14, HNRNPA1P47, HOXC8, NBEAL1, NUDT22, DAPK3, GRK6P1, DSTNP2, PCDHB6,
USP44, GCK, ATP6V1D, CACNG7, SNCB, ZFYVE28, ANGPTL4, LRRC4C, RTBDN, MYL9, DND1P1, SAMD14, MYL6B, GAGE10, FAM171A2, EZR, NXF2, HNRNPA3P4, TMEM67, BEX2, SGTA, RPL9P31, AK1, ETV2, RPS16,
LGMN, INA, GPR150, VSTM1, PAF1, HOXA9, RFPL4AL1, EMP1, TPRX2, PRRX1, HSD11B1, SHF, SURF2, TRIP10, NTMT1, ZNF706, TIGD7, NRG1, PNMA6B, BEX1, EEF1GP5, GRID2, IL4I1, TATDN1, NUDT11,
IFT27, CDKN2D, PTGER1, NEUROG2, TRAF3, RAB3B, HS3ST3A1, EGFEM1P, SYT1, TIGD3, TCN2, KCND2, NR0B1, UBL5, KDM4D, ORAI1, ITGA3, ABCC11, FOXD1, FABP6, MYH13, VDR, SLC66A1LP, MED9, LLGL1,
TIPE1, LRRTM1, OR8A1, TWIST1, ALOX15P2, APBA2, ZNF280A, ADAM22, DLL1, A4GNT, OR2L13, DKKL1, DISP2, CLTA, PDCD2L, TPT1P9, PRR16, SNX24, IZUMO4, AP2S1, SNAP25, FAM9C, RUNX2, PRICKLE4, NCEH1,
STAU2, PAQR5, GPR176, KLHL3, HOXA4, OR1F1, PPP1R13L, MYH4, PHLDA2, ADGRB1, STXBP1, RPS4XP19, TMTC2, ODAD2P1, MICA, PGLS, CLDN10, SIX5, RPS15, GOT2P2, ARHGEF25, CCDC184, RPL37P6, YBX2, METTL27,
VSTM2L, GPR162, DNAAF11, UBALD2, SPATA8, CES1P2, OSGIN1, ZCRB1, PHC1, UPK1A, LAYN, NOL4, FAM50B, SCARF2, RPL7P48, SNAP91, ZNF221, REEP2, ST6GALNAC3, KIAA0319, RPL7AP25, TSKS, LPCAT3, ATP1A3, EIF4EP3,
RFTN1, PSMB8, FUT9, ZNF345, LHFPL3, KRT18P39, CTBP2P7, CACNG8, EBI3, DNAJB5, ZNF575, EEF1A1P15, NUDT1, FGD1, ACTN4, IQSEC2, ANP32AP1, ASB12, GPER1, HELT, GAGE12H, MOXD1, DLX2, KIRREL2, PALD1,
GBX2, APOLD1, NRM, LSM14A, SERPINB6, RPL13P2, RPL30, TCEAL2, HYLS1, MAGEA3, PIP4P2, DEDD2, MEIKIN, RUNX3, CREBL2, OAZ2, RPL7P37, CCDC181, GPC2, HMGA1P1, BORCS8-MEF2B, PCDHB5, ZBED11, SLCO1B1, SMC1B,
TMEM151A, RPL8P2, UBXN1, RMDN1, TCP11, RAB39A, LIN28B, HMGN2P40, FLI1, POM121L2, DUSP18, MYL5, COPS7A, TRABD2A, MAD1L1, AAMDC, FEZF1, SMIM11B, FAM161B, AMN1, OR56B4, ENTREP2, PSMC1P9, MCOLN2, RPL3P12,
HNRNPA1P20, CTAGE13P, CCNB3, GNPDA2, RPL7P51, PSMC5, TCF25, ARSI, RPL17P37, S1PR1, BOK, ERICH6, VPS37D, TMEM60, CBX1, CBARP, GARRE1, GAPDHP29, ERRFI1, SEMA3E, JADE2, HRCT1, NAGS, ADPRHL1, JPH1,
MC1R, ZNF257, HSP90AA5P, IGFLR1, ZNF729, NKX2-6, FBXO17, RPSAP29, NELFE, HNRNPA1P52, RHBDF2, GAPDHP64, CXCL17, RPSAP5, ZNF135, FBXL9P, TTYH2, PTENP1, BIN1, MT3, DBNDD2, KRT18P21, BCAM, ATOH8, NLRP1,
COQ8B, SLIT3, CRISPLD1, TBC1D28, MGAT2P2, TBX18, TRO, CTAG1B, NBPF6, DDX43, ALX1, KCNG3, CGAS, ZSWIM5P2, IMPA1, CILP2, GRAMD1B, TOM1L2, SNX21, RPL23P10, PIN1P1, MKI67P1, CLCA3P, MAN2B2, MEI4,
SCRN2, TSPAN5, FRG1EP, MS4A15, THSD1, CCT6P2, ATOH7, PDCD5, H2AB2, YIPF7, ZFHX4, ARMC10P1, CHGA, TPRG1, EEF1A1P17, INO80B, TSGA13, DPYSL3, FNDC1, HOXA7, DCBLD2, MARCHF2, LRRK2, EEF1A1P2, SPAG17,
GNAQP1, SNTA1, PIH1D2, GUF1, NRG2, GEM, ZNF574, PPP1R42, SH3TC2, FAM201B, ZNF585A, HOXB4, DPY19L2P4, SRPX, HCG4, TMIE, SUMO2P17, QPCT, TEDC1, GAPDHP59, HMGN2P32, FZD9, B4GALT6, ASL, SYNGR3,
HERC6, PKIB, SORBS3, NRIP3, KCNH3, VWA1, RPSAP39, GIPC1, FXYD1, DNPH1, CHSY3, PPM1N, RPP21, PTGDS, SMIM1, C12orf57, NLRP3, ZNF454, COX8C, CINP, CORO2B, MTCL3, CGB2, HOXC6, SLC17A5,
DRC9, CEP89, EBNA1BP2, IQCJ-SCHIP1, GAPDHP40, B9D2, HNRNPUL1, SRI, AASS, TMSB10, GJC1, TMEM42, SDSL, SULT4A1, RPL37A, FAM133A, CGB7, KIAA1549L, TMEM158, HSD11B1L, ELOVL4, NFKBIB, ANP32D, RPL13P12, PTN,
ETV5, SPRY4, RAB31, GAGE1, NLRP11, HNRNPA3P8, LARP6, VAX1, ZIC4, PEX7, ZNF875, BAD, ASIP, ADAD1, IL31RA, PLEKHG4, MVP, CXXC4, COL11A1, PFN4, INPP4B, GLDC, TRAPPC2L, TAF6, KIAA0408,
POPDC1, DGAT2, PPP6R2P1, EEF1A1P27, RPSAP52, RGS3, GDF6, GOLGA8K, MYH1, PBX3, BSG, TNFRSF10C, LRRC23, PMS2P4, POPDC3, KRT18P45, CRH, EDEM2, GNAI2, HOXC4, GPR20, CMTM7, RHEBL1, GAPDHP15, IGFBPL1,
LHX2, RPS20P2, PLAAT1, PLEKHO2, PANX3, MSC, PEG10, HMGN2P6, TOMM40, GPR141, GAPDHP73, MADCAM1, TM7SF2, PKIA, SCAND1, IGLL3P, LOXL2, ZNF300, MED30, IGBP1P3, ANKRD19P, PROSER3, CITED1, SLC12A5, DOK6,
PARP4P2, LRRC56, ZC3H3, CYP27C1, SSBP4, DENND10P1, LACTB2, NEFHP1, CDO1, RPL24P7, EIF3KP2, TP53TG3D, TECPR1, ADSS1, TDRP, FXYD7, MAGEA2, MBLAC1, RPL31P12, PLPP2, CACNG6, ISCA2, SHISA8, EGLN2, TRIM51JP,
ST20-MTHFS, RHBDD2, NEK11, HOXD13, KCTD19, POU4F2, MPP4, ARHGAP45, PNMA2, FBXL5, NPM1P29, LDHBP2, DLK2, RPL41, RPS20P24, OTP, SHISA4, ZFP28, SAMD3, NECAB2, OR2A20P, INAFM1, DNMBP, NEURL2, GAGE12F,
PF4V1, ECH1, MESP2, GPX4, LAGE3, RPL7P33, VIM, VGF, CALB2, ZNF582, ZNF807P, CYS1, ATP5MC2P4, ALKBH6, PRELID1P1, AIFM3, FDX1P1, RSU1P1, NPHP1, IQSEC3, PCDHGC3, HMGN2P18, POLR2E, ABCD2, ZFYVE21,
HCG4P7, ARHGAP31, PSMB7, DLX4, TP53TG3B, PSMD8, GAPDHP28, RPL9P3, RPL7P58, RPS27P14, METTL21A, HYI, UBA52P6, TBC1D1, GRM8, CLPTM1, DNTTIP1, MYH15, PHLDB3, DSCR4, MYL12BP3, LGMNP1, C20orf96, POP4, PPP1R35,
WFS1, SYNM, ZDHHC15, DPY19L2, ZDHHC1, GMIP, SLC16A3, C1orf216, MIA, ATOSB, PPIAP1, HMGA1P6, CCK, CACNA2D1, LRRC36, TIMP2, MAGEA2B, SPACA9, RPS4XP22, CT45A11P, KCTD16, LHB, RSPO4, SATL1, RAC1P4,
PEX14, ZSWIM4, HSD17B8, RHNO1, KCNH5, FCGRT, AKNAD1, MDFIC, CTF1, MTMR8, FRG1JP, PFN1P1, RPL7P47, RECK, VWA3B, ARMCX7P, DYNC2I2, SCDP1, CCDC74B, ARL5C, RAET1G, MAPRE2, KCNJ12, CPNE8, EVI5L,
IL22RA1, KRT18P23, POLRMTP1, PEX2, PRSS16, NFKB2, PABPC3, MORN5, PDE4DIPP1, CTNNA2, PCDHAC2, ASNSP4, SPA17, CCL25, HNRNPA1P57, GOLGA8T, RPS20P14, LHX1, ZNF229, GPR19, NUDT14, CRACR2B, LAT2, MED15P9, THAP12P8,
PAGE2, PSAT1P1, RTF1, TMX2-CTNND1, HOXB3, RHOC, ICAM5, MEF2C, NXF5, FAAHP1, H2BC12L, SORCS2, PRR23D1, NEK2P4, B3GNT3, ADGRB3, SMIM20, KCNT2, ZNF534, RSPH3, ZMYND10, PSPC1P2, RAB33A, OR2L1P, HES7,
SPTBN4, SH3GL1, KCNIP3, TMEM200A, RERG, BNC2, RPL12P17, ZNF467, TMEM147, GARIN2, RPSAP14, DDX50P2, MRPL51, NECTIN2, BLVRB, RAB34, LHPP, MYO1C, TMEM88, SHB, RASGEF1C, RPL29P30, GAGE12G, ZBBX, TMEM8B,
DSCR8, NAP1L5, GSK3A, PTMS, DCAF15, ACOT2, IER2, PLCB4, MAP3K12, NFKBIE, NOSIP, ZNF607, RPS4XP11, ZNF491, RIBC2, PDP1, ZNF781, SYN1, FOXE1, EML1, SLC66A3, ZNF829, HNRNPA3P1, AK7, SLC35D2,
TSNAXIP1, HENMT1, CKS1BP7, THAP8, ADRB1, EPHA5, LAMB3, BEST3, HNRNPA1P26, NF1P10, MIEF2, ELFN1, ASPG, RNF212, NEK4P2, PARD6A, PXN, RABAC1, COX6A1P2, SDCBPP3, AHNAK2, FSIP1, CDKL2, PLIN3, DPY19L2P2,
CHST4, TRMT112P6, F8A3, KCTD17, FGF5, PPIAL4C, MT2A, HNRNPA1P64, FTH1P1, BARHL2, RPS2P32, SLN, TRAF1, PITPNM1, TP53TG3E, FAM218A, ACTRT3, NOXA1, ADAM23, OR7E136P, GRIN2D, CCDC169-SOHLH2, RPS2P6, GAD1, RMND1,
SPAG1, ARX, ARL14EPL, RPL35AP21, NPFFR2, TUBB2B, HDX, HEYL, RAB2A, APBB2, MGAT5B, SIRT2, PCLO, CFD, CGB3, TWIST2, RTL8B, SPMIP6, CA11, EGR4, FNDC11, OR3D1P, RTN1, DPPA5, PSENEN,
GEMIN7, CCDC8, PIP5KL1, EEF1A1P32, ZFP30, HAUS5, AMIGO2, WNT10A, CDV3P1, INPP5K, SLC27A6, MAP7D1, SLC45A1, ARHGAP4, AK5, GSN, FAM231B, SNX16, SMO, KRT18P10, PDZD11, MMP17, TMEM14C, GAPDHP27, DNAH8,
RPRM, ETHE1, CAMKV, CFAP70, MAP1LC3A, CD200, HSP90AA2P, CDC42EP3, RASL10A, PTP4A3, SURF1, TENT5D, KCNQ2, PHPT1, DNAI1, FGF11, CLPP, GAPDHP25, PHYHIP, HMGN2P17, ELP5, URGCP-MRPS24, SLCO2A1, EFNB3, AP1S1,
HMGA1P5, CALM1, MARCHF3, PRRT1, ODAD1, JOSD2, CCER1, RPL9, EMILIN2, TSPAN9, SH3RF2, SP9, CALM1P1, EEF1A1P24, MICOS10-NBL1, ARPC1A, PSMB11, TNFRSF12A, RPL5P6, OR6L1P, SLC25A5P1, RPS9, COTL1, SHKBP1, ELOBP2,
AKR1E2, HNRNPUP1, BUD31, TRIM62, STAG3, LAMTOR4, SELENOM, DPM3, PPIAP26, ARL16, CTSF, DENND3, ITGA6, CSHL1, SRP68P1, HBQ1, PHB1P3, PRX, HPCA, MSRB3, XTBD1, NFATC4, SIVA1, ACTG1P11, NUMBL,
JAM3, RBMS1P1, RPL7P12, MMP14, SGCA, CHMP1B2P, LRCOL1, RPL12P42, FOXJ2, STC1, SHISAL2B, RRAGD, CPNE9, HNRNPA1P1, FAM167A, CROCCP1, NAP1L1P3, FMNL3, ZNF625-ZNF20, RIBC1, OR7E29P, ZNF696, S1PR5, PITPNC1, CDIPTOSP,
COPS6, RPL12P9, H3C9P, WDR62, OR7E99P, RILP, CNRIP1, TTC7B, HSD17B14, APRT, DNLZ, RPL39P5, SYCP2, RPL7AP58, PLBD1, GLRB, NALF1, TCEA3, GGH, CHGB, MSL3B, MAGEL2, MYOF, YBX3P1, CABYR,
DRC10, CHLSN, ST13P20, CBX1P1, C1QL4, PBX4, B4GALNT1, DNAAF19, TRIM58, RPL3P8, ANXA2R, SYCP2L, INSYN2A, PHC2, RIPPLY2, BUD23, NEFH, MARCHF4, TRAPPC6A, TM4SF1, PEX11G, POLR2L, FIG4, UQCR11, PDK2,
CLIP3, STK32C, HMGA2, BCL7C, RARRES2P11, HLA-B, GABRA4, PCDHGA3, CCDC74A, CSAG3, FSD1, EXOSC5, GCA, RPSAP2, TCAM1P, KRT18P20, ZNF296, RPL9P28, ENHO, FBLN2, RPS19, SYTL3, GMPSP1, ARL2-SNX15, ATXN3L,
MRPL34, FKBPL, MPND, KRT18P28, NPFF, BFSP1, CHST7, CAMK2N2, NUS1P1, ELOC, TP53TG3, ZCWPW1, SEMA4F, HSF1, BLOC1S1, WNT5B, B9D1, PCSK4, TLE5, BRI3, RBM8B, PPP4R4, CFAP77, PRDM8, RPRML,
PAPLN, ANKRD20A5P, MRPS28, CAPNS1, MTCO1P47, SLC38A8, SEMA6B, SLC2A13, SLC48A1, JUND, SYCE2, GPR39, ELOVL2, ANAPC13, SNX19P2, NKX2-2, LINC01556, ATG7, MAP2K3, SRRM3, TP53TG3C, TLX3, YAF2, SUPT5H, CACNA1B,
ZNF284, RPL35A, TMEM14B, TBC1D3H, ACTN4P1, MRPL41, RNASEK, NDUFC2-KCTD14, PTPRH, PCOLCE2, BTF3P5, P2RX5, RPL23AP97, RFLNB, STEAP2, ZSCAN18, TRPC4, SOX17, KRT80, LRRC4B, TMEM217, ASPHD1, UBA2, TMEM44, PPP1R18,
RADIL, CCNA1, UBE2SP1, SYT5, IFIH1, SPOCK3, HOXD9, SLITRK1, WBP2, RPS26P55, FLNC, TUBB6, RPSAP31, TSTD3P, PABPC1P2, GYG1P1, AMOTL2, ME3, DLGAP4, ANO3, EFCAB11, PIANP, NOP10, OR8Q1P, HEBP2,
TUSC2, GAPDHP44, FBXO2, GGN, SLC6A17, RORB, COX14, KRT18P14, SMAP1, TPMTP1, MMP13, ADCYAP1, RIN1, PAOX, GAPDHP21, SLC35E4, CNR1, TSPAN15, NUDT7, TEKT4P2, ITGA4, TTLL1, WLS, UNC93B4, BCAR1,
RPL30P7, RPS17P5, RPL3P4, CIB2, TIMM50, NHLRC1, MIR1199, HNRNPA1P2, SWI5, RPL7P38, HORMAD1, ISYNA1, ZFP82, CT45A7, ABCA3, NMNAT3, ZNF826P, PAGE2B, ADRB2, RHOT1P1, ZNF793, CENPVL3, TMPOP1, SF3B5, GGT7,
SPSB2, PPP1R37, ING4, BNC1, H2AC10P, CASP1P2, DMAC2, ZNF317P1, CTAG1A, RPL7AP8, CSAG4, TMEM120A, ATP5ME, PDE6B, BIK, GNG11, PLPPR5, PTPRO, FDPSP1, MKRN9P, NXN, TBKBP1, WT1, DLL3, SYCE1,
MZT2B, ZNF415, LEKR1, SOBP, DNAJC30, CD44, UQCRFS1, PVRIG2P, MAP3K7CL, LAMA2, NKX3-2, HSPB1, PDE6D, EXD1, FOXG1, RPL7P20, POU6F2, HNRNPA1P30, FBXL7, SPRED3, PPP1R14A, MVB12A, SNAPC2, XKR9, ZNF599,
EEF1DP1, GABRA3, CLK3P2, HCST, MXD4, KIF25, KIF4B, OOEP, HNRNPA1P60, WSCD1, ZSCAN23, ZP3, CPM, ZNF418, RPS15P5, GSPT2, ACTBP9, SETP7, RPS11P6, FBP2, CTNNBIP1, CIBAR1, G0S2, ULK4P2, LIPE,
KLF14, ACOT1, ERH, ZNF45, APOE, RPS10P3, PSMB9, RIPOR1, BAIAP2L1, GADD45GIP1, KDM4E, SLC26A10P, CSMD1, MERTK, IGBP1P4, IHO1, CLIC4P3, CDC34, NECAB1, CNKSR2, CDK9, WNK3, TPT1P4, FCHO1, RPL7P11,
TNFRSF6B, EIF4A1P6, RPS19P1, MRPL9P1, PSMB1, GET3, HOXB7, GAPDHP46, RPS16P8, IFT43, ACOT7, LRRIQ1, RPL5P22, TLE6, KIRREL1, CLEC11A, ADORA2A, HTR7, MARK4, PNMA8A, GAGE13, EIF3K, CFAP184, TUBB3, STX11,
CCDC124, SDCBPP1, ALKBH7, ARHGAP33, MMP16, TRIM55, CPLX1, XKR8, CD40, PNMA3, SLC6A10P, GOLGA2P2Y, KCNMA1, TMEM54, LRRC46, ZDHHC19, IFT22, PPIAP29, COX8A, WNT16, SPATS2, RPL13AP20, RSPH6A, EIF6, OR7E163P,
GCHFR, CITED4, MYL2, TPSD1, BOLA2P1, MS4A4E, INHCAP, AACSP1, HCN2, GPR137, DLX6, BHLHE41, ABTB1, NTSR1, TMEFF2, ATP8B3, DLGAP3, CDC20P1, NXPH2, PRR19, CDK7, AURKAIP1, TMEM278, GPAT2, KCNQ5,
ZSCAN1, NKX6-1, H3C8, CERKL, SLC25A24P1, JSRP1, DMWD, SMG9, SCG2, ZCWPW2, PTTG1, CCL28, UBE2B, CADM4, ZNF730, FOXS1, CNN2P12, EMP3, FAM131C, RRAS, TEAD4, B3GALT4, DNAJC18, RASGRP2, PPBPP2,
NFASC, PET100, DCTN3, ZNRF2P1, RBP7, PCDHB11, ITGB3, MRPL50P2, KLF2, IBSP, CCDC167, OR14K1, MAP1LC3B, EPHA2, PRKAG2, FAABTP, XCL1, PRSS50, EID2B, BANF1, ELOVL1, HSP90AA6P, AZIN2, DDAH2, FAM229B,
PCDHA11, RPL12P26, SIGLEC17P, ST6GALNAC4, RHOF, NTF4, ODAD2, HNRNPKP3, ZNF542P, ACSF2, CHCHD6, HOXB2, ARL14, SNX7, SERTAD1, CFAP144, BORCS6, TGFBR3L, PSEN1, ZNF461, CNN2P9, PCDHB10, FTCDNL1, XCL2, TMEM256,
MCIDAS, CD82, PSORS1C1, RPS2P46, C1QL1, KCNH7, CFHR4, TAFA3, DCAF4, PRTFDC1, ZFYVE1, FBLL1, PRR7, PPP1R13B, UNC93B2, SERPINB7, TMEM175, ZNRD2, SNRPEP4, ASB2, HTR7P1, SOX9, SMPDL3A, SDHAF4, CD68,
RGS17, TPPP3, ANKRD18DP, H2AB3, STRAP, COX4I1, HLA-K, SEZ6L2, ABHD14A-ACY1, PWWP2AP1, SIGLEC7, RARRES2P1, NME2P1, RTN2, KCNN4, CAPN6, GAPDHP60, CXCL2, HPDL, PEBP4, RHOXF2B, DDX4, NDUFA12, RABGEF1, SMIM45,
GCNT2, OR8A2P, ZNF732, UQCRHL, GPR88, GAPDH, PRKAG1, IRF7, ZNF492, COL6A2, MRPL53, RBM24, HMGA1P8, IFI6, LRWD1, FLII, CTXN1, PLD4, SLC10A4, TSPYL5, SLC35F3, ZNF354C, KANK2, FOXO1B, SUGCT,
PIK3CG, NLGN1, TNIP2, RPL18P13, PHB1P1, LRCH3, EVC2, GRAPL, PWP2, PEX16, CCNJL, CEND1, OTUB2, XAGE1B, ENO4, KRTAP2-3, AKT2, TSLIG3C, FBXO27, OR7E19P, MEAK7, TRPV2, RPL18P11, PSORS1C2, TARBP2,
ARMC12, ATP5F1D, RFPL4A, STEAP1, EIF4BP9, RAB32, NCAN, APBB1, UQCC5, IRF2BPL, STX1A, ZNF568, SYNJ2BP-COX16, RAB39B, RPL13P6, FGF12, DACH1, TBCB, WDR54, SPATA31D1, C2CD4C, IFT57, PKMP1, NDST3, VTI1B,
CRIP2, EGFL7, NSUN7, HYDIN, CORO1B, MAP3K14, GAPDHP63, TMEM74, ZNF835, AGBL2, AMOT, TPI1P2, NFKBID, FABP5, CRIP1, WRAP53, ST6GALNAC6, KCNN1, RPL35P9, MZT2A, FXYD5, HNRNPA1P28, RPL7P26, RPLP0P11, MTHFD2P5,
ITGAM, NAP1L4P3, PTX3, CNFN, ZNF880, SPAG6, MED15P4, COL13A1, HNRNPA1P63, CCDC92B, LKAAEAR1, SDHAF1, CUBN, EEF1A1P42, PIN1, RGS10, CCDC85B, RUBCN, SLC22A20P, COX7B2, SCD, OCIAD1, COX6B1, KRT8P12, MSRA,
LCNL1, PLTP, NOVA2, ELAVL3, GPRC5D, GRAMD4P8, HMGA1, HSD17B6, AK4P3, ADD2, CDKN2A, JMJD7, DNAI7, CEP19, TWF1, GAPDHP69, NUMB, DRAP1, UBL7, RPL12P38, MTFR1, CFAP91, TNNT1, COPS5, TLE1P1,
ASCL1, CGB1, ARPC1B, GPAT3, HINT2, HNRNPA1P72, RHOXF2, RPL7P32, MED15P8, DENND5B, ANKRD24, ADRA1B, HSP90AA1, SNF8, SUSD5, HSPA2, CSAG2, FOXD3, HABP4, EEF1A2, EFHD2, MOSPD3, F2RL1, FIGNL2, DLX5,
ZNF610, PPP1R2C, ZNF570, WFDC10A, CALM2P1, VGLL2, CD63, STK32A, SLC22A31, PLA2G4C, ZNF844, PTHLH, RHOQP3, SNX14, PTRH1, GAPDHP14, NAA38, TPGS1, TMEM160, WBP2NL, GPR31, SPATA2L, CRAT, GRAMD1C, FAAP20,
GAPDHP23, CUEDC1, ODAD3, SPRY2, PSMC1, ADAMTSL5, ABHD8, SEL1L2, RUSC2, VASP, LGI4, PAFAH1B3, DAPL1, TDRD12, HMGB3P13, MME, EID2, KCP, YIF1B, GLI1, CATSPER1, PLEKHF1, SQSTM1, HNRNPA1P51, HMGN2P31,
ZNF788P, PLAU, TBX20, TMEM117, PLAC1, EN2, RFPL4AP1, MOCS1, MYEF2, KAZALD1, AK8, OPRL1, RPL18AP16, TFPI2, NETO1, CCDC28A, SNX8, CAV1, CNIH2, TSPEAR, CSAG1, FAM131A, SAMD15, BIRC3, RPL8,
LIN37, TULP3, FOSL1, ATP5MG, PRKCG, DCTN2, DPF1, RPL21P116, CDKN2B, GALNT8, STAC, KRT18P36, BCL7B, NEURL1, LOXL1, CDCA4, TRPM6, WIF1, TMEM91, PHOSPHO1, ADAM11, NPIPA2, PPFIBP1, RPL12P10, SHOX2,
PROB1, KRT18P40, SIPA1L3, HMX2, NPC2, LDHAL6FP, CPNE7, CPVL, PXDC1, XKR6, NECAP2, FBL, ZMAT1, CCDC28A-AS1, PMS2P1, FGF1, USP5, SLC35D3, RPL7P36, HMSD, KRT18P67, RNF2P1, NLRP5, LETM1P2, GABRB1,
SH2D5, CSNK1A1L, BORCS5, UBA52, NAP1L1P1, CCHCR1, BATF3, PFN1P9, PSMC4, CKS1BP3, PCSK1N, BDNF, CFAP99, MEIOB, EOMES, NPM1P23, IL11RA, PCDHB2, PPIAL4A, EVA1B, RPS20P5, FAAP24, KRT18P64, SLC8A1, SH2D3C,
PDHA2, CCNYL2, KRT18P1, KRT18P26, RGS14, GAPDHP38, MATN4, TNS2, TGFB1, SLC35G2, NTM, NOC2LP1, KRT8P36, GAPDHP67, TGFA, DPP9, HRK, AVEN, CALR3, ZNF581, SH3KBP1, KRT18P13, LRRC20, OR7E39P, FJX1,
PLPP7, ERF, SLC5A12, FBXO43, HS3ST5, GABRD, GPS2P1, FBXL21P, UBE2U, SLC25A35, RPL30P11, MYL6P5, TECRP1, HMGN2P8, TRAM1L1, ODF2, HOXA1, MOK, FBXW5, EVC, MICB, KHDC1, SPTLC1P1, HOXB8, HCRT,
CAPN5, CDK10, SATB1, NDUFB9P2, NDUFB7, CFAP57, NME2, RPL7P7, HSPE1P3, ECSCR, RPS7P4, HDAC9, MRC2, RPS6P22, PLEKHA8P1, TMEM243, PEMT, HSP90AA4P, NXPH1, MAPK8IP1, UBTD1, PRAME, MYL6P3, LVRN, MAP1S,
TECPR2, DZIP1L, ENPEP, RPS2P7, PRRX2, RALYL, MESP1, PMS2P7, HMGA1P3, HAPLN2, CREB3L1, ANKRD62, SUN3, SAA1, RSPH9, MGAT2P1, DEF8, SYCE3, NMNAT1, TNK2, SNX3, SPAG4, FCGBP, SPATA6, PLAUR,
CSPP1, RRAD, GDF9, TP53TG3F, PKIG, NT5M, CKB, RPLP1, RPL12P41, USP4, PASD1, APLP1, MAPKAP1, CALCOCO2, DUSP5, RPL13P, MAGEA6, ENKD1, VEGFC, PMS2P2, SH3BGRL3, NIBAN2, KIF17, TSNARE1, SMCO2,
FAM53A, ROPN1L, SMKR1, C1QTNF2, ALDH3B1, ADAMTS7P4, SNRPFP1, HTR1D, KCTD14, ZNF382, GAGE2A, EFEMP2, COX7A2, PDCD5P2, PRUNE1P1, IL13RA2, SNRPD2, GLDCP1, TBPL2, NPHP3-ACAD11, NFKBIL1, SUMO1P1, RNFT1P3, TTLL9, PDRG1,
SIPA1, TDRD9, RPS20, WDR87, CIBAR1P1, CARD19, PSMC1P11, TSPAN4, TNFRSF1A, POMT1, PNMA6A, ZFP36, ISG15, RPL3P9, RCN3, NT5E, KRT32, HERC5, ZNF428, ETV1, SLAIN1, DUSP15, DPPA2, ZNF287, HNRNPA1P67,
MYL4, SERPINA1, PLEKHG2, ZDHHC12, PROCR, FTCD, ROMO1, HNRNPA1P13, HSPA9P1, MAMSTR, KHDC3L, KLF16, ZNF677, MC5R, AKAP3, ZER1, RPL7P24, CBLN2, PAK4, FBXO36, ELK3, RPS12P23, ADHFE1, KRT18P38, YJU2,
ZNF569, H2AJ, DYNC1I1, AKAP12, LINC00265-2P, LAMC2, TCEAL3, NR2E1, HOXB9, UQCRFS1P1, NKX2-5, DYRK1B, PSMC1P4, MAGEA5P, CRYGC, CHMP1A, ZMIZ2, HCFC1R1, SLC7A10, ZNF90, RAPGEF3, MICAL1, BARX2, ERCC1, CCDC97,
UCHL1, BCL3, ZIK1, P3H2, TRIML1, RPL30P4, CNOT6LP1, GGTA2P, GARIN5A, MFAP2, KCTD8, OR2T8, PLD3, GAGE12E, SLITRK3, RPL13, NR1H4, PFDN5, GAGE12J, FNBP1, XRCC1, MAPK11, POLR2I, CLPSL2, PDCD6IPP2,
WDR17, LIMD2, TRAPPC1, LMNA, BTG4, TCF15, TACR3, LRFN3, ANKRD7, RPL7P13, RPL7P10, MAP2, PRR23B, CIART, PPIAP9, SPESP1, MELTF, MAP3K15, NRGN, PCDHB17P, ZNF439, CHCHD7, PPM1J, RHPN1, HMGN2P3,
ACTG1P2, TRIM46, RPL7P27, OR13C3, ZNF850, MYPN, PDAP1, DTNBP1, ZNF488, NKX2-4, BMP8A, PHB1P18, THBS4, MYH8, DPEP3, GAPDHP70, SHANK1, MAGEA10, SEPTIN10P1, HM13

Gene list: H1299
